congenital myopathy 9A
Homo sapiens, Rat Genome Database disease ontology annotations

A congenital myopathy that is characterized by neonatal hypotonia, poor feeding, fractures of the long bones, and respiratory insufficiency and that has material basis in homozygous mutation in the FXR1 gene on chromosome 3q28.

Identifier: DOID:0081343
Synonyms: CMYO9A; CMYP9A; congenital myopathy 9A with respiratory insufficiency and bone fractures; congenital myopathy with respiratory insufficiency and bone fractures; MYORIBF
Parent terms: is a autosomal recessive disease; is a congenital myopathy; is a respiratory failure; is a Bone Fractures
Evidence codes: IAGP association of genotype and phenotype

Genes annotated directly (1):
- FXR1 (FMR1 autosomal homolog 1): IAGP from OMIM; IAGP from ClinVar PMID:25741868
